# THIOCHROME

Organism: Homo sapiens
Source: DGIdb

Targets (4):
- CHRM3 (cholinergic receptor muscarinic 3): modulator; GuideToPharmacology
- CHRM2 (cholinergic receptor muscarinic 2): modulator; GuideToPharmacology
- CHRM4 (cholinergic receptor muscarinic 4): modulator; GuideToPharmacology
- CHRM1 (cholinergic receptor muscarinic 1): modulator; GuideToPharmacology
